Organism: Mus musculus
Source: Gene Ontology annotations
Aspect: biological process
Evidence codes: IMP mutant phenotype

Genes annotated directly (2):
- Ext1 (exostosin glycosyltransferase 1): acts upstream of or within, IMP (part of cell differentiation) PMID:20022960
- Fosl2 (fos-like antigen 2): acts upstream of or within, IMP PMID:18548006

Further genes annotated to more specific terms (296):
Abcd4, Abcg4, Adam23, Arid5b, B3gnt2, Bcat2, Bclaf1, Bspry, Cacnb4, Cacybp, Calm4, Chchd4, Creb1, Ctbp2, Cth, Dtx1, Eed, Eef1e1, Efhc2, Egln3, Eif4a2, Elavl2, Enah, Eps8, Fgf4,
Foxd3, Fzd4, Gclm, Gfpt2, Gldc, Gnpnat1, Gstt2, Gtf2h1, Hells, Hk2, Hnrnpu, Icam1, Ildr1, Ina, Jarid2, Kat6b, Kdm3a, Kdm5b, Klf4, Klf5, Laptm5, Lrat, Lrba, Lrrc2, Mat2a,
Mcf2, Mga, Mir100, Mir103-1, Mir103-2, Mir106a, Mir125a, Mir125b-1, Mir125b-2, Mir127, Mir130b, Mir133a-1, Mir133a-2, Mir135a-1, Mir135a-2, Mir137, Mir142, Mir145a, Mir146, Mir149, Mir150, Mir152, Mir16-1, Mir16-2, Mir18,
Mir181a-1, Mir181a-2, Mir181c, Mir182, Mir183, Mir185, Mir18b, Mir190a, Mir190b, Mir191, Mir193b, Mir196a-1, Mir196a-2, Mir199a-1, Mir199a-2, Mir19b-1, Mir19b-2, Mir1a-1, Mir200a, Mir200b, Mir200c, Mir204, Mir205, Mir206, Mir20b,
Mir210, Mir211, Mir216a, Mir216b, Mir217, Mir219a-1, Mir219a-2, Mir21a, Mir223, Mir224, Mir24-2, Mir27a, Mir27b, Mir28a, Mir290a, Mir291a, Mir291b, Mir292, Mir293, Mir294, Mir295, Mir296, Mir297c, Mir298, Mir29a,
Mir29b-1, Mir29b-2, Mir29c, Mir300, Mir301, Mir301b, Mir302a, Mir302b, Mir302c, Mir302d, Mir322, Mir323, Mir324, Mir325, Mir331, Mir335, Mir339, Mir340, Mir342, Mir344, Mir344-2, Mir345, Mir34a, Mir34b, Mir34c,
Mir351, Mir362, Mir363, Mir365-1, Mir365-2, Mir367, Mir369, Mir370, Mir374b, Mir376a, Mir380, Mir381, Mir382, Mir384, Mir409, Mir410, Mir431, Mir433, Mir434, Mir449a, Mir449c, Mir450-1, Mir450-2, Mir455, Mir467a-1,
Mir467b, Mir470, Mir485, Mir489, Mir493, Mir494, Mir500, Mir503, Mir532, Mir539, Mir540, Mir542, Mir544, Mir574, Mir592, Mir652, Mir665, Mir670, Mir671, Mir672, Mir676, Mir679, Mir680-1, Mir680-2, Mir680-3,
Mir687, Mir7-1, Mir7-2, Mir706, Mir741, Mir743b, Mir744, Mir764, Mir7b, Mir878, Mir881, Mir9-1, Mir9-2, Mir9-3, Mir92-1, Mir92-2, Mir96, Mir99a, Mirlet7e, Mirlet7i, Mkrn1, Mpc1, Mras, Mrpl15, Msc,
Mtf2, Myb, Mybl2, Mynn, Nefh, Nfyb, Nme7, Nol8, Nr5a2, Nrp2, Nucleolin, Nup35, Otx2, Padi2, Parp16, Pax6, Pcolce, Pcolce2, Pdcd10, Pfkp, Phc1, Piga, Pla2g10, Pml, Pmm1,
Polr1f, Pou5f1, Prdm5, Ptp4a3, Rarg, Rfx2, Rif1, Rnf125, Rnf138, Rnmt, Rps16, Sbno2, Sdad1, Shmt1, Sirt1, Slc25a5, Smad7, Smarca5, Snx10, Socs3, Sox1, Sox17, Spock2, Spp1, Spry2,
Spry4, Srm, Srsf3, Srsf7, Sstr1, Stoml1, Sycp3, Syngr1, Tex14, Tfrc, Tle4, Tnfsf11, Trim2, Trim25, Ubtf, Ubxn2a, Vegfc, Wdr35, Xbp1, Xrcc5, Zfp42

GO term: response to leukemia inhibitory factor
Any process that results in a change in state or activity of a cell or an organism (in terms of movement, secretion, enzyme production, gene expression, etc.) as a result of a leukemia inhibitory factor stimulus.
Identifier: GO:1990823
Synonyms: response to CDF; response to cholinergic differentiation factor; response to LIF
Parent terms: is a response to cytokine
Child terms with annotated genes: cellular response to leukemia inhibitory factor (296)
